Organism: Homo sapiens
Source: miEAA, miRPathDB GO Molecular function mature

microRNAs (1):
hsa-miR-3140-5p

microRNA set: GABA receptor binding
